Organism: Homo sapiens
Source: Human Reference Atlas ASCT+B tables
Organ: allen brain
References: Siletti, Kimberly et al. 2022. "Transcriptomic diversity of cell types across the adult human brain." bioRxiv. https://doi.org/10.1101/2022.10.12.511898; https://doi.org/10.1101/2022.10.12.511898

Gene markers (3):
- COL5A2 (collagen type V alpha 2 chain)
- CTD-2288O8.3
- LPAR1 (lysophosphatidic acid receptor 1)

Cell type: MGE_247, allen brain
Located in: hippocampal gyrus (formation)
